Choreoacanthocytosis ORPHA:2388
Homo sapiens, Enrichr library Orphanet Augmented 2021

Set type: genes associated with a disease
Resource: http://www.orphadata.org/

Genes (101):
AKAP11, AKAP9, ALG10B, ALMS1, ANKRD17, ANKRD26, ANKRD36, ANKRD36C, ARFGEF2, ARID2, ASH1L, ATG2B, ATR, ATRX, BDP1, BIRC6, BLTP1, BMS1P1, BPTF, BRWD1, BTAF1, CASP8AP2, CCDC14, CEP192, CEP290,
CEP295, CEP350, CHD9, CPLANE1, DENND4C, DICER1, DMXL1, ERCC6L2, FRYL, HECTD1, HELZ, KMT2C, KRIT1, LRBA, LTN1, MDN1, MED13, MGA, MIB1, MKLN1, MON2, MTR, MYCBP2, MYO9A, MYSM1,
NF1, NHLRC2, NIPBL, PARGP1, PCM1, PEX1, PHF3, PHIP, PIK3C2A, PIKFYVE, PUS7L, RALGAPA1, RANBP2, RC3H2, REV3L, RIF1, SENP6, SETD2, SHPRH, SKIC3, SMC5, SMG1, SMG1P1, SREK1, TAOK1,
TAS2R30, TASOR2, TBC1D32, TRIP11, TRPM7, TTC21B, UBE3A, UBN2, UBR1, UBR3, UBR5, USP24, USP34, USP45, USP9X, VPS13A, VPS13B, VPS13C, VWA8, YTHDC2, ZBED6, ZMYM2, ZNF292, ZNF451, ZNF638,
ZNF644
